Organism: Homo sapiens
Source: Harmonizome dataset TISSUES Text-mining Tissue Protein Expression Evidence Scores
Set type: tissue
Association: protein-tissue associations from automated text-mining of biomedical literature
Measurement: association by text-mining

Genes (145):
KRT8, KRT18, KRT4, KRT81, KRT14, KRT7, KRT86, DSP, KRT19, DSG2, KRT5, KRT16, DES, PKP1, PKP3, KRT13, OCLN, KRT20, TJP1, NDUFA12, IVL, CLDN1, DSG1, CDH1, DSG3,
KRT17, EIF4A2, GFAP, KRT1, FBXO8, CLDN7, DSC3, SPRR2D, KRT10, EVL, EPCAM, MUC1, KRT6A, DNM2, GRIK4, PPL, EIF3K, KRT15, ANKK1, KRT3, CGN, JUP, CLDN4, ENO2, LMAN2,
SCEL, CRB3, PARD6B, DSC2, KRT6B, SPRR2A, RCE1, MUC16, ARVCF, CLDN15, KRTAP11-1, DSG4, FBF1, ABR, SCYL1, TRADD, ST14, STRADA, MAL2, KRT2, MFGE8, MPDZ, CILK1, CLDN2, TJP2,
ITGB1, AHNAK, FLG, COL17A1, GJA3, NTN4, MXI1, CLDN8, MAL, DNAJB6, FN1, GJA8, SLC4A2, COL7A1, VCL, SNRNP40, CASP14, LGALS7B, WNT9B, MNX1, CLMP, MARVELD2, OGT, EZR, STYK1,
CLDN6, LGALS4, CTNNA1, PALS1, CNTN1, CAV3, MUC4, NTN1, ST3GAL1, OVGP1, UNC5B, BHLHE41, HRAS, PCNA, FZD2, DVL2, LONP1, KERA, CNTLN, ELF3, SLC11A1, BAG2, NEXN, DBN1, CDC42,
SNAI2, ACVR1, SYP, MUC5B, VIM, FHL2, PTPRN2, PLS1, MIP, PGR, FUT4, NCR3, MAPK11, HAS3, WNT7B, FGF5, PLOD1, CHGA, PARD6A, SRRM1

Gene set: pavement epithelium
Squamous epithelium composed of a single layer of cells. (BRENDA Tissue and Enzyme Source Ontology, BTO_0002073)
